GO term: malate transmembrane transporter activity
Species: Sus scrofa
Database: Gene Ontology annotations
Description: Enables the transfer of malate from one side of a membrane to the other. Malate is a chiral hydroxydicarboxylic acid, hydroxybutanedioic acid. The (+) enantiomer is an important intermediate in metabolism as a component of both the TCA cycle and the glyoxylate cycle.
Identifier: GO:0015140
Parent terms: is a C4-dicarboxylate transmembrane transporter activity
Aspect: molecular function
Evidence codes: IBA biological aspect of ancestor; IEA electronic annotation; ISS sequence or structural similarity

Genes annotated directly (2):
- SLC25A10 (solute carrier family 25 member 10): enables, IBA; IEA
- UCP2 (uncoupling protein 2): enables, IEA; ISS
